fetal akinesia deformation sequence syndrome 1
Xenopus tropicalis, Alliance of Genome Resources disease annotations

A fetal akinesia deformation sequence that has material basis in homozygous or compound heterozygous mutation in the MUSK gene on chromosome 9q31.3.

Identifier: DOID:0111377
Synonyms: arthrogryposis multiplex congenita, pulmonary hypoplasia; Arthrogryposis multiplex congenita, pulmonary hypoplasia, cryptorchidism, and unusual ophthalmological findings; Arthrogryposis multiplex congenita with pulmonary hypoplasia; FADS1; Fetal Akinesia Deformation Sequence 1; Fetal akinesia sequence
Parent terms: is a autosomal recessive disease; is a fetal akinesia deformation sequence syndrome
Evidence codes: IEA electronic annotation

Associated genes (1):
- musk (muscle associated receptor tyrosine kinase): implicated via orthology, IEA based on MUSK (Hsa)
